Compounds and their targets, DGIdb
Organism: Homo sapiens
Each line gives the genes, then the name.

C5AR2 (agonist; GuideToPharmacology) -> P32 [PMID: 27108698]
C5AR2 (agonist; GuideToPharmacology); C5AR1 (agonist; GuideToPharmacology) -> C5A DES-ARG
C5AR2 (inhibitor; GuideToPharmacology) -> CHIPS-(28-149)
CA1 (DTC); CYP3A4 (DTC) -> RESORCINOL
CA1 (inhibitor; GuideToPharmacology) -> BENZOLAMIDE
CA1 (inhibitor; GuideToPharmacology); CA7 (inhibitor; GuideToPharmacology) -> INDISULAM
CA1 (inhibitor; GuideToPharmacology); CA9 (inhibitor; GuideToPharmacology) -> SLC-0111
CA12 (DTC) -> TRIFLUOROMETHANESULFONAMIDE
CA2 (TTD) -> ETHINAMATE
CA2 (TTD) -> GUAIACOL
CA2 (TTD) -> BUTYLATEDHYDROXYTOLUENE
CA2 (TTD); CA1 (TTD) -> SULFAMIDE
CA2 (inhibitor; ChEMBL) -> DORZOLAMIDE HYDROCHLORIDE
CA2 (inhibitor; ChEMBL, TTD); PTGS2 (inhibitor; ChEMBL, TTD, TdgClinicalTrial); CA1 (inhibitor; ChEMBL, TTD, TdgClinicalTrial) -> POLMACOXIB
CA6 (TdgClinicalTrial) -> ANTI-CA6-DM4 IMMUNOCONJUGATE SAR566658
CA9 (binder; ChEMBL) -> IODINE I 124 GIRENTUXIMAB
CA9 (binder; ChEMBL) -> CG250 111IN
CA9 (binder; ChEMBL) -> CG250 177LU
CACNA1A (TTD) -> XEN007
CACNA1B (TTD) -> CNSB-004
CACNA1B (TTD) -> CNV-2197944
CACNA1B (blocker; ChEMBL) -> ZICONOTIDE ACETATE
CACNA1B (blocker; ChEMBL, GuideToPharmacology, TTD, TdgClinicalTrial) -> ZICONOTIDE
CACNA1B (blocker; ChEMBL, TdgClinicalTrial) -> CNV2197944
CACNA1B (inhibitor; GuideToPharmacology) -> TROX-1
CACNA1C (TTD); CACNA1D (TTD) -> ARC029
CACNA1C (blocker; GuideToPharmacology) -> CALCISEPTINE
CACNA1D (inhibitor; GuideToPharmacology) -> AZIDOPINE
CACNA1E (inhibitor; GuideToPharmacology) -> SNX482
CACNA1F (activator; GuideToPharmacology); CACNA1D (activator; GuideToPharmacology) -> BAYK 8644
CACNA1G (TTD) -> PD-200390
CACNA1G (TTD); DRD4 (inhibitor; GuideToPharmacology) -> [3H]NGD941
CACNA1G (blocker; ChEMBL); CACNA1H (blocker; ChEMBL); CACNA1I (blocker; ChEMBL) -> APINOCALTAMIDE
CACNA1G (blocker; ChEMBL); CACNA1I (blocker; ChEMBL); CACNA1H (blocker; ChEMBL) -> PHENSUXIMIDE
CACNA1G (blocker; ChEMBL, TTD); CACNA1I (blocker; ChEMBL, TEND, TdgClinicalTrial); CACNA1H (blocker; ChEMBL) -> PARAMETHADIONE
CACNA1G (blocker; GuideToPharmacology) -> 6-PRENYLNARINGENIN
CACNA1G (blocker; GuideToPharmacology); CACNA1I (blocker; GuideToPharmacology); CACNA1H (blocker; GuideToPharmacology) -> ACT-709478
CACNA1H (DTC) -> SJ000291864
CACNA1H (DTC) -> DNDI1417957
CACNA1H (DTC); IDH1 (DTC) -> TCMDC-124321
